Set: TG(20:1(11Z)/20:4(5Z,8Z,11Z,14Z)/20:3(5Z,8Z,11Z))
Species: Homo sapiens
Database: Harmonizome dataset HMDB Metabolites of Enzymes
Link: http://www.hmdb.ca/metabolites/HMDB50662
Set type: metabolite
Association: protein-metabolite associations by manual literature curation
Measurement: association by literature curation

Genes (34):
MOGAT3 CPT1A CPT1B DGAT2 APOA5 MOGAT2 APOE DGAT1 APOB SLC27A1 MTTP PNLIPRP1 PNLIPRP2 PNPLA4 CD36 APOA4 MGLL PLB1 LIPA MOGAT1 APOC3 LIPE CPT2 PNLIP PNPLA3
LIPG CETP CEL LIPC LIPF LPL APOA1 CES1 P4HB
